Organism: Homo sapiens
Source: Enrichr library Azimuth 2023
Set type: marker genes of a cell type
Resource: https://azimuth.hubmapconsortium.org/

Genes (9):
- BNC2 (basonuclin zinc finger protein 2)
- CDH19 (cadherin 19)
- DLG2 (discs large MAGUK scaffold protein 2)
- ERBB4 (erb-b2 receptor tyrosine kinase 4)
- GFRA1 (GDNF family receptor alpha 1)
- INSC (INSC spindle orientation adaptor protein)
- MALAT1 (metastasis associated lung adenocarcinoma transcript 1)
- PRIMA1 (proline rich membrane anchor 1)
- RALYL (RALY RNA binding protein like)

Set: Fetal Development-L2-Intestine-ENS Glia
